Organism: Caenorhabditis elegans
Source: WormBase anatomy annotations

Genes expressed here (85):
- mir-84 (ncRNA): WBPaper00042278
- tiam-1 (DH domain-containing protein): WBPaper00041074
- unc-36 (Voltage-dependent calcium channel unc-36): WBPaper00027747
- mec-3 (Mechanosensory protein 3): WBPaper00001237; WBPaper00048777; WBPaper00056024; 2 more | enriched, WBPaper00061651; WBPaper00065841
- alr-1 (Homeobox ARX homolog alr-1): WBPaper00026656; WBPaper00038207; WBPaper00060123 | enriched, WBPaper00065841
- lgc-55 (Ligand-Gated ion Channel): WBPaper00034683 | enriched, WBPaper00065841
- rib-1 (Exostosin-1 homolog): WBPaper00050624
- unc-69 (Short coiled-coil protein;Short coiled-coil protein homolog): WBPaper00027646
- pig-1 (Maternal embryonic leucine zipper kinase): WBPaper00027680
- pag-3 (Zinc finger protein GFI1 homolog pag-3): WBPaper00002800
- let-7 (ncRNA): WBPaper00042278
- tba-1 (Tubulin alpha chain): WBPaper00002176; WBPaper00002275
- gab-1 (Gamma-aminobutyric acid receptor subunit beta): WBPaper00050266; WBPaper00040420 | enriched, WBPaper00061651; WBPaper00065841
- pat-2 (Integrin alpha pat-2): WBPaper00045249
- mec-8 (RRM domain-containing protein): WBPaper00005568 | enriched, WBPaper00065841
- egl-3 (Neuroendocrine convertase 2): WBPaper00004977 | enriched, WBPaper00061651
- mec-17 (Alpha-tubulin N-acetyltransferase 1;N-acetyltransferase domain-containing protein): WBPaper00005356 | enriched, WBPaper00061651; WBPaper00065841
- ptl-1 (Microtubule-associated protein): WBPaper00002601; WBPaper00032203 | enriched, WBPaper00061651; WBPaper00065841
- cam-1 (Tyrosine-protein kinase receptor cam-1): WBPaper00003851
- mpz-1 (PDZ domain-containing protein): WBPaper00028370
- mec-7 (Tubulin beta-1 chain): WBPaper00001570; WBPaper00001829; WBPaper00001881; 2 more | enriched, WBPaper00061651; WBPaper00065841
- unc-9 (Innexin;Innexin unc-9): WBPaper00034741
- goa-1 (Guanine nucleotide-binding protein G(o) subunit alpha): WBPaper00002141
- mec-10 (Degenerin mec-10): WBPaper00001871 | enriched, WBPaper00061651; WBPaper00065841
- acr-23 (Acetylcholine receptor monepantel-1;Betaine receptor acr-23): WBPaper00044443
- spas-1 (Spastin homolog): WBPaper00053032
- rpm-1 (E3 ubiquitin-protein ligase rpm-1): WBPaper00031651
- srab-8 (Serpentine Receptor, class AB (Class A-like)): WBPaper00053510
- unc-40 (Netrin receptor unc-40): WBPaper00046993
- unc-62 (Homeobox protein unc-62): WBPaper00060123 | enriched, WBPaper00065841
- flp-4 (FMRF-Like Peptide): WBPaper00024197 | enriched, WBPaper00061651; WBPaper00065841
- lin-39 (Homeobox protein lin-39): WBPaper00060123; WBPaper00062521 | enriched, WBPaper00061651; WBPaper00065841
- pdfr-1 (Calcitonin receptor-like protein 1): WBPaper00041718
- pat-4 (Integrin-linked protein kinase homolog pat-4): WBPaper00005261
- C03A3.3 (Metallo-beta-lactamase domain-containing protein): WBPaper00005356 | enriched, WBPaper00061651; WBPaper00065841
- ddl-2 (WASH complex subunit homolog 1): uncertain, WBPaper00040689
- lin-41 (Protein lin-41): WBPaper00042278; WBPaper00061922
- flp-20 (FMRF-Like Peptide): WBPaper00024197; WBPaper00060815 | enriched, WBPaper00061651; WBPaper00065841
- lgc-37 (Ligand-Gated ion Channel): WBPaper00050266; WBPaper00040420 | enriched, WBPaper00065841
- nlp-69 (Neuropeptide-Like Protein): WBPaper00040420 | enriched, WBPaper00065841
- mec-4 (Degenerin mec-4): WBPaper00002471; WBPaper00003265; WBPaper00031651; 1 more | enriched, WBPaper00061651; WBPaper00065841
- unc-2 (Voltage-dependent calcium channel type A subunit alpha-1): WBPaper00006005
- max-2 (Serine/threonine-protein kinase max-2;non-specific serine/threonine protein kinase): WBPaper00028729
- unc-86 (Transcription factor unc-86): WBPaper00060123; WBPaper00060815 | enriched, WBPaper00061651; WBPaper00065841
- srj-45 (Serpentine Receptor, class J): WBPaper00050558
- ani-1 (Anillin-like protein 1): WBPaper00046615
- mfb-1 (F-box domain-containing protein): WBPaper00046423
- nssp-76 (Activin_recp domain-containing protein): WBPaper00005356 | enriched, WBPaper00061651; WBPaper00065841
- lin-29 (C2H2-type domain-containing protein;Zinc finger transcription factor lin-29): WBPaper00055982
- egl-46 (Transcription factor egl-46): WBPaper00004624
- mec-2 (Band 7 domain-containing protein;Mechanosensory protein 2): WBPaper00002333; WBPaper00024569 | enriched, WBPaper00061651; WBPaper00065841
- lin-14 (Protein lin-14): WBPaper00041184
- cct-4 (T-complex protein 1 subunit delta): WBPaper00005356 | enriched, WBPaper00061651
- chdp-1 (Calponin homology domain-containing protein): WBPaper00049835 | enriched, WBPaper00061651
- unc-32 (V-type proton ATPase 116 kDa subunit a 1): WBPaper00004601
- ahr-1 (Aryl hydrocarbon receptor protein 1): WBPaper00013450; WBPaper00055360 | enriched, WBPaper00065841
- scc-1 (Sister chromatid cohesion protein 1): WBPaper00005937
- lin-4 (ncRNA): WBPaper00041184
- srg-31 (Serpentine receptor class gamma-31): uncertain, WBPaper00053510
- elp-1 (Echinoderm microtubule-associated protein-like elp-1;HELP domain-containing protein): WBPaper00032363 | enriched, WBPaper00061651; WBPaper00065841
- egl-21 (Carboxypeptidase E): WBPaper00005776 | enriched, WBPaper00061651
- gcy-35 (Guanylate cyclase domain-containing protein;Soluble guanylate cyclase gcy-35): WBPaper00024211; WBPaper00024217 | enriched, WBPaper00061651; WBPaper00065841
- ceh-14 (LIM/homeobox protein ceh-14): WBPaper00042307
- sax-7 (Fibronectin type-III domain-containing protein;Neuroglian)
- mir-241 (ncRNA): WBPaper00042278
- mec-6 (Mechanosensory abnormality protein 6): WBPaper00005591
- mir-234 (ncRNA): WBPaper00056892
- inx-7 (Innexin;Innexin-7): WBPaper00034741
- zag-1 (Zinc finger E-box-binding homeobox protein zag-1): WBPaper00055360; WBPaper00060123
- frpr-12 (G-protein coupled receptors family 1 profile domain-containing protein): WBPaper00062108 | enriched, WBPaper00061651; WBPaper00065841
- mab-21 (Protein male abnormal 21): WBPaper00004801 | enriched, WBPaper00061651; WBPaper00065841
- unc-97 (LIM domain-containing protein unc-97): WBPaper00003361
- zyg-8 (Serine/threonine-protein kinase zyg-8): WBPaper00041513
- sdn-1 (Syndecan;putative syndecan): WBPaper00046993; WBPaper00051317
- eat-4 (Major facilitator superfamily (MFS) profile domain-containing protein;putative vesicular glutamate transporter eat-4): WBPaper00003349; WBPaper00044482; WBPaper00060815 | enriched, WBPaper00065841
- pat-6 (Paralyzed arrest at two-fold protein 6): WBPaper00005915
- madd-2 (E3 ubiquitin-protein ligase TRIM9): WBPaper00036485
- nck-1 (NCK (Non-Catalytic region of tyrosine Kinase) adaptor protein family): WBPaper00038275
- mtd-1 (Protein mtd-1): WBPaper00005559 | enriched, WBPaper00061651; WBPaper00065841
- gpa-16 (Guanine nucleotide-binding protein alpha-16 subunit): WBPaper00003465 | enriched, WBPaper00065841
- mig-10 (Abnormal cell migration protein 10): WBPaper00027185 | enriched, WBPaper00061651
- rhgf-2 (DH domain-containing protein): WBPaper00040835
- dop-1 (Dopamine receptor 1): WBPaper00006180
- mec-19 (uncharacterized protein): WBPaper00040420 | enriched, WBPaper00065841
- cct-2 (T-complex protein 1 subunit beta): WBPaper00005356

Genes expressed here: WBPaper00060123 (15):
- ceh-100 (Homeobox domain-containing protein)
- ceh-18 (Homeobox protein ceh-18;POU domain protein)
- ceh-20 (Homeobox protein ceh-20)
- ceh-21 (Homeobox protein ceh-21)
- ceh-30 (Homeobox protein ceh-30)
- ceh-38 (Homeobox protein ceh-38;One cut domain family member)
- ceh-39 (Homeobox protein ceh-39)
- ceh-41 (Homeobox domain-containing protein)
- ceh-44 (Homeobox protein cut-like ceh-44)
- ceh-48 (One cut domain family member)
- ceh-58 (Homeobox domain-containing protein)
- ceh-74 (Homeobox domain-containing protein)
- ceh-82 (Homeobox domain-containing protein)
- ceh-88 (Homeobox domain-containing protein)
- ceh-89 (Homeodomain-only protein)

Genes expressed here: enriched, WBPaper00061651 (36):
- pde-2 (putative 3',5'-cyclic phosphodiesterase pde-2)
- F35A5.8 (BAR domain-containing protein;SH3 domain-containing GRB2-like protein B1)
- Y94H6A.10 (Ulp1 protease family, C-terminal catalytic domain containing protein)
- ubh-1 (Ubiquitin carboxyl-terminal hydrolase)
- ldh-1 (L-lactate dehydrogenase)
- F07H5.3 (pseudo)
- unc-54 (Myosin-4)
- fat-1 (Omega-3 fatty acid desaturase fat-1)
- ric-4 (Synaptosomal-associated protein)
- nlp-10 (Neuropeptide-Like Protein)
- C53C7.5 (pseudo)
- nra-1 (Nicotinic receptor-associated protein 1)
- tent-5 (polynucleotide adenylyltransferase)
- cab-1 (Protein cab-1)
- T02E9.5 (uncharacterized protein)
- aip-1 (AN1-type domain-containing protein)
- dpsm-1 (MATH domain-containing protein)
- C15H9.9 (Protein sleepless)
- C30E1.9 (ncRNA)
- ath-1 (palmitoyl-protein hydrolase)
- eat-6 (Sodium/potassium-transporting ATPase subunit alpha)
- dhs-17 (Retinol dehydrogenase 14)
- lntl-1 (LIN-24 (Twenty-four) Like)
- ZC449.4 (Ac108)
- R13H4.5 (F-box domain-containing protein)
- hsp-110 (Heat shock protein 110)
- Y45F10C.1 (SPK domain-containing protein)
- unc-104 (Kinesin-like protein unc-104)
- F30A10.3 (Kinase)
- pghm-1 (putative peptidylglycine alpha-hydroxylating monooxygenase 1)
- hlh-30 (Helix-loop-helix protein 30)
- R107.5 (uncharacterized protein)
- sbt-1 (Neuroendocrine protein 7B2)
- sup-1 (Protein SUP-1)
- ida-1 (Receptor-type tyrosine-protein phosphatase-like ida-1)
- rskn-1 (Putative ribosomal protein S6 kinase alpha-1;Ribosomal protein S6 kinase)

Genes expressed here: enriched, WBPaper00061651; WBPaper00065841 (59):
trf-2, C52B9.10, nssp-37, unc-13, F58H1.7, tbcb-1, glb-29, ZK353.10, hex-1, nep-21, nssp-14, mtm-6, nlp-99, gly-12, flp-14, Y51H4A.1, nssp-45, flp-16, nlp-55, twk-10, nssp-28, Y44A6D.7, acp-2, nssp-88, klp-7,
nssp-3, mig-39, kvs-4, Y32G9B.1, mec-1, nssp-65, T05C1.2, mlck-1, C02B8.3, unc-24, gcy-37, cdka-1, znf-474, msrp-7, cutl-19, F20D6.8, T10G3.8, snt-6, C35A11.4, mec-9, F46B6.2, F49H12.3, nlp-68, lgc-12, hot-4,
nlp-53, C01C4.3, tbca-1, mec-18, cla-1, C50D2.2, mec-12, edc-3, sro-1

Genes expressed here: enriched, WBPaper00065841 (216):
F13H6.5 M01H9.4 folt-3 cdkl-1 chaf-1 linc-25 linc-136 mlt-2 linc-167 deg-1 cest-9.2 W02B8.1 F13D12.10 R12B2.8 sre-45 lron-15 chkr-2 F31A3.3 dzpr-1 C06E2.1 deg-3 cepr-104.3 C53D6.5 abt-2 T04B2.3
F45E10.2 ZK675.4 rnp-9 T03F7.5 gnrr-5 sup-12 glb-11 T06A10.106 F01D5.8 F42A9.9 nid-1 F56A11.4 F40H6.2 ptr-5 des-2 T10G3.1 cls-3 C05C12.6 F52D10.2 ssr-2 T20B3.14 mom-5 cpin-1 poml-1 F19D8.2
best-23 nssp-89 fbxl-5 T26H10.2 lips-1 D1022.15 Y54G11A.1 C25B8.8 frpr-10 nlp-50 frpr-11 unc-58 lurp-1 ugt-59 F43G9.13 lgc-39 C07A4.2 F15G9.6 flh-3 txt-13 lite-1 R10E12.2 ZK1067.4 twk-17 slc-17.5
ZK688.1 snt-2 C03A3.1 octr-1 F46G11.4 dop-5 F40H3.3 C04F12.7 Y51H7C.3 rbf-1 C28H8.5 H01G02.3 gmap-2 col-115 F32B5.2 ipp-5 F07C3.3 cal-1 B0034.1 F21C10.3 pifk-1B vab-19 C08G5.6 hst-3.1 ddr-2
C25A6.1 C03A3.9 jip-1 D1022.17 kqt-1 mig-13 glb-3 rgef-1 cca-1 fbxb-78 T13C2.7 ddr-1 cutl-26 srab-12 F40H3.15 C16B8.5 dop-4 fmil-1 mec-14 F49E12.10 cpna-4 linc-40 Y116F11A.6 T22C8.1 Y60A3A.23
ncs-7 nssp-7 T10H10.2 atic-1 C17H12.33 mps-1 Y43F8C.24 cpx-2 F31B12.3 H09F14.1 ZK863.1 dyc-1 W05G11.8 BE10.7 col-44 F46F2.5 D2007.2 F53F4.4 lgc-40 col-163 T26H5.8 str-204 nssp-38 cdd-1 fut-1
dgk-5 C44H4.8 ser-6 ZK54.3 Y73B3B.5 nssp-2 C08G5.3 hmbx-1 E01G6.2 B0507.3 M03E7.1 C24A3.4 ncs-5 Y37E11AL.15 viln-1 T05B9.2 ZC487.1 agmo-1 attf-6 sre-4 K02E11.14 Y43F8C.23 C01H6.3 dmsr-5 ensh-1
kola-1 F19C7.8 F33E11.2 ltd-1 Y48G10A.6 twk-28 sul-2 fbxb-80 rga-6 C16D9.5 linc-19 col-89 bgnt-1.2 ZK154.1 dmsr-7 C09E7.6 Y37E11AL.1 lgc-38 C06E4.2 F36G3.1 F36H9.7 nlp-7 K04A8.2 M176.15 glb-27
C35D10.12 nep-2 ZK353.4 F59G1.4 nssp-83 mam-2 cmk-1 ilkp-1 pup-3 rig-1 R105.1 npr-5 F57H12.5 Y71F9AL.6 F16F9.4 cnnm-1

Structure: AVM
Neuron class of one sensory neuron, anterior ventral microtubule cell, touch receptor.
Identifier: WBbt:0003832
Parent terms: is a touch receptor neuron
Child terms with annotated genes: QR.paa nucleus (1)
